Phenotype: Pseudoepiphysis of the 2nd finger
Species: Homo sapiens
Database: Human Phenotype Ontology gene annotations
Description: A secondary ossification center in the second finger that is distinct from the normal epiphysis that does not contribute to the longitudinal growth of a tubular bone.
Identifier: HP:0009495
Synonyms: Accessory index finger epiphysis
Parent terms: is a Abnormality of the epiphyses of the 2nd finger; is a Pseudoepiphyses of the phalanges of the hand

Genes with this phenotype in their diseases (2):
- BMPR1B (bone morphogenetic protein receptor type 1B): Brachydactyly type C (ORPHA:93384, very frequent)
- GDF5 (growth differentiation factor 5): Brachydactyly type C (ORPHA:93384, very frequent); brachydactyly type C (OMIM:113100, very frequent)
